Organism: Homo sapiens
Source: Harmonizome dataset TargetScan Predicted Conserved microRNA Targets
Set type: microRNA
Association: target gene-microRNA associations predicted using conserved miRNA seed sequences
Measurement: association by computational motif search

Genes (490):
ABCC1, EXOC8, ARHGAP12, ARHGAP21, TGFB2, FZD6, ASRGL1, ANKRD42, SOS2, FLRT3, RALGAPA1, TST, PODXL, SORCS3, YIPF6, HDLBP, NTNG1, RAB21, SARAF, NINL, HMCN1, ONECUT2, VPS26A, RGS10, PCYOX1,
C8orf88, ZNF629, NSG1, GCNT2, MAGT1, SUN1, USP31, GPHRA, CELSR1, C1GALT1, ZFYVE27, TBC1D14, AKAP1, M6PR, GRB10, TIMM10, AUTS2, MAP3K11, MAB21L1, ZFP2, TSPAN6, CCNJ, GPHRB, ECE1, ZNF614,
UNG, ZNF704, ZNF419, APBB1, ZNF547, ZCCHC4, AKAP13, KLHL29, PAX3, IPO8, ZNF563, ATXN7, ZNF814, P3H2, CYLC2, B3GNT1, PDPN, ZNF516, WNT2, SACS, PLXNA2, CCDC120, TMEM63B, PAXBP1, MYRF,
FZD4, RND1, ABHD17C, LARGE1, DNAJC3, BCAM, SULF1, CLIP1, NPAS2, FAM107B, EHD4, KIAA0753, CCDC43, ZBTB42, SRRM1, RBBP4, CACUL1, RAD23B, ZNF329, RASSF2, HSPA12A, MGAT4B, KIF1B, PARP12, PLXND1,
DRAM1, SNAI1, LYSMD3, NUP210, CCNL1, GLIPR1, TBC1D8, NAALADL2, HAPLN1, NECTIN2, PIK3CD, PPP1R2, ZDHHC21, ZNF579, ZNF844, TENM4, RANBP2, MINDY3, MRPS25, PRPF40A, GIT1, MARCHF7, ARRB2, DDR1, PDE4D,
POMGNT1, TMEM215, ALS2, TSPAN5, UBL3, KL, WDR76, ZNF544, WDR44, ADD3, DPP8, CLTC, EPB41L1, AP1G1, KPNA4, SLAMF8, SMARCD1, STK4, ZNF440, OTX1, FAM234A, GMEB1, APMAP, NECTIN1, LMAN2,
GJA5, HSPA5, DESI1, RBM47, MYEF2, ZNF710, CCDC88C, GPRC5A, BEND3, EIF5B, SLC24A4, WAPL, SAT1, DGLUCY, SEC24C, ITGA3, TTC9, SEMA3F, SIRT1, TOX3, UBAP1, IKBKB, CSGALNACT1, CELF2, TAF9B,
CRLS1, ETS1, RNF38, SLC24A3, ZNF776, TMEM245, PNPLA6, TUBG1, AFTPH, TSPAN3, NAB2, MICAL3, SPRYD7, TRAF3, MRPL22, RNF11, NAA40, MYO5A, CDKN1B, MN1, MCFD2, CSDC2, UBE2G1, CDCA7L, JAG1,
MAP4K3, SP1, RBPMS, YAF2, PPFIBP1, APPBP2, HDAC9, DDX3Y, SLC35E1, EPHA7, PPM1L, USF3, FSTL4, CEP85L, ZCCHC2, TTBK1, RASSF3, GARRE1, BLCAP, GSK3B, NIPAL3, JUNB, FKBP5, ZNF512B, ZNF781,
DYNC2LI1, RORB, ZDHHC9, MYH9, PAQR9, CDC73, PXN, DDX3X, OSR1, MIER3, R3HDM2, OSGIN2, EMC10, RGMB, MATN2, CAV1, KLHL23, WIPI2, PAN3, NLK, PHOSPHO2-KLHL23, JMY, DENND6A, NUP58, ABCA1,
RBM24, CDKN1C, JPH3, RHEB, PLXNC1, USP27X, SLF2, LCOR, CNN1, HIF1A, MFSD6, SMARCAD1, BTBD9, SEMA6A, RANBP10, ACVR2B, CAPRIN1, ARK2N, FUT9, DEPDC1B, SLC9A8, BECN1, MGAT3, TM9SF3, ARF6,
DDX6, TRPM4, SNX6, ITGA4, SLC24A2, TAB3, PKN2, ACVR2A, CEP350, GPATCH8, MAP2K4, ITCH, MFHAS1, PI4KA, TBL1XR1, AGO1, PHACTR4, AKAP3, MARK4, ARHGAP29, SLC4A8, PPP6C, POGK, RAB9B, ZBTB8A,
HIPK2, SMARCA4, AQP11, NCOA2, PHTF2, ROCK1, UBALD2, PPM1B, HEXIM1, ERLIN1, LYRM2, MTMR3, PMP22, USP37, NAA15, ARAF, ZNF706, ZBTB18, PPARGC1A, KPNB1, RBM23, ANKRD52, CBL, ARIH2, OSTM1,
DLC1, PRTG, PPP1R12A, VEGFA, SRL, TANC2, ZNF652, REEP2, FAM222B, ACACA, SERPINE1, NCEH1, PALS1, SOX4, LRP4, NCSTN, NOTUM, CPSF6, ZBTB38, MAP3K12, FSD1, CREBRF, UBE2Q1, ATG14, ERBB4,
IPO7, WNT7B, ADGRA2, RLIM, ARHGEF5, KANK2, LIMD2, EPHA10, ETS2, FXR1, MINK1, SLC2A4, HOXA7, ATG4D, KIAA0040, PLEKHH1, CD200, ARHGAP19, BTBD3, TSPOAP1, ST6GAL1, POU3F1, SESN2, MICOS10-NBL1, NBL1,
UBQLN4, WBP11, XYLT1, PTPRE, WDTC1, ZNF654, NUFIP2, CACNB2, COL5A3, FBXO9, SRGAP3, DCTN2, ZNF148, KIT, ZBTB46, TIGD5, UHMK1, ADAMTSL3, SLC45A3, LIN7C, TMEM123, GRIK3, HOXB6, SRRM4, TNFSF13,
PBRM1, NCOR1, ATXN7L1, PHF20, NFYC, SLC35E4, GANAB, FADS6, CECR2, RRP15, ZNF618, ARID2, PTPN14, EXTL3, ACVR1B, RGMA, ABTB2, ANK3, TVP23C, HYCC2, LINC02872, RANBP3, WNK3, FBXO33, PAK4,
TNFSF12-TNFSF13, LARP4, ZFP91, RIMS1, GPR180, KDM1B, ZBTB5, MEF2D, SNTB1, ZNF740, UBN2, RUNX3, ZSWIM4, SLC2A1, ARHGAP20, GRK3, TAOK1, BTG1, SNPH, LAMC1, KLF12, HLF, SOX6, IFFO2, INO80D,
ARHGEF12, CSRNP2, PARVA, TMEM135, YPEL1, SNN, GOSR1, PURA, CD276, NFE2L1, GATAD2B, SLC25A23, SH3PXD2A, GPD2, TNRC6B, HIC2, RUNX1T1, PRDM16, CNOT6L, USP46, IGDCC3, STRN, KLHL6, PPP1R9A, TMEM178B,
ELAPOR2, ETV6, TGFA, HIF1AN, IGF2BP1, ATXN3, E2F3, KLHL3, NFYA, CBX5, SRSF1, ANKRD13C, MRTFB, KIF3B, ZNF490

Gene list: hsa-miR-199a-5p
Link: http://www.targetscan.org/cgi-bin/targetscan/vert_70/targetscan.cgi?mirg=hsa-miR-199a-5p
